HB6 binding targets
Arabidopsis thaliana, Plant Cistrome DAP-seq (O'Malley et al. 2016)

Family: Homeobox
Product: homeobox protein 6
GEO sample: GSM1925365
Assay: DAP-seq on native, methylated leaf genomic DNA
Peaks: 9807
Target rule: peak summit from 1,000 bp upstream to 200 bp downstream of the gene start

Genes with a peak near their start (2934):
4CL2, 5PTase12, A/N-InvB, AAE13, AAO2, AAP6, AAP7, AATP1, ABCB6, ABCC5, ABCC9, ABCE2, ABCG18, ABCG20, ABCG39, ABCG40, ABCG43, ABCI16, ABI4, ABIL1, ABIL4, ACA.l, ACA2, ACA3, ACA8,
ACA9, ACHT2, ACHT3, ACHT5, ACI1, ACL, ACO2, ACR9, ACS, ACS11, ACS5, ACT12, ACT2, ACT4, ADA2B, ADK1, AFB4, AFP2, AGD9, AGL48, AGL78, AGL81, AGO1, AGO4, AGO7,
AGO9, AGP14, AGP18, AGP2, AGP4, AGP40, AGP41, AGP7, AHG2, AIM1, AL7, ALB3, ALDH3I1, ALG10, ALL1, ALPHA DOX2, AMI1, AMP1, AMSH3, AMT1;4, ANNAT2, AO1, AOC3, AP19, APC10,
APD4, APE2, APEM9, APG12B, APK1A, APK2A, APRR6, APS4, APTX, APX1, AR781, ARA1, ARAB-1, ARAC5, ARFB1C, ARI9, ARIA, ARL, ARLA1D, ARP5, ARR9, ASD1, ASE1, ASE3, ASG1,
ASG3, ASG7, ASG8, ASHR2, ASN1, ASN2, ASN3, ASP5, AST56, At17.1, AT1G01170, AT1G01180, AT1G01240, AT1G01500, AT1G01830, AT1G01840, AT1G01990, AT1G02030, AT1G02060, AT1G02070, AT1G02074, AT1G02080, AT1G02270, AT1G02290, AT1G02300,
AT1G02305, AT1G02320, AT1G02360, AT1G02370, AT1G02475, AT1G02490, AT1G02890, AT1G03030, AT1G03070, AT1G03350, AT1G03520, AT1G03610, AT1G03670, AT1G03710, AT1G03890, AT1G04171, AT1G04280, AT1G04295, AT1G04360, AT1G04445, AT1G04650, AT1G04720, AT1G04778, AT1G04830, AT1G05150,
AT1G05290, AT1G05310, AT1G05650, AT1G05925, AT1G05930, AT1G06000, AT1G06010, AT1G06090, AT1G06330, AT1G06420, AT1G06480, AT1G06580, AT1G06590, AT1G06610, AT1G06620, AT1G07190, AT1G07210, AT1G07300, AT1G07450, AT1G07460, AT1G07470, AT1G07485, AT1G07580, AT1G07795, AT1G07885,
AT1G07920, AT1G08120, AT1G08125, AT1G08180, AT1G08610, AT1G08800, AT1G08890, AT1G09010, AT1G09310, AT1G09520, AT1G09794, AT1G09935, AT1G10490, AT1G10530, AT1G10585, AT1G10740, AT1G10900, AT1G10990, AT1G11125, AT1G11185, AT1G11340, AT1G11370, AT1G11380, AT1G11410, AT1G11440,
AT1G11920, AT1G12100, AT1G12411, AT1G12490, AT1G12500, AT1G12530, AT1G12540, AT1G12570, AT1G12870, AT1G12938, AT1G13240, AT1G13490, AT1G13930, AT1G13940, AT1G14180, AT1G14460, AT1G14470, AT1G14480, AT1G14686, AT1G14890, AT1G14960, AT1G15002, AT1G15010, AT1G15120, AT1G15350,
AT1G15400, AT1G15600, AT1G15640, AT1G15930, AT1G16000, AT1G16310, AT1G16570, AT1G16670, AT1G16800, AT1G16810, AT1G16850, AT1G16858, AT1G16860, AT1G16930, AT1G17285, AT1G17400, AT1G17630, AT1G17744, AT1G17960, AT1G17970, AT1G18090, AT1G18170, AT1G18340, AT1G18735, AT1G18820,
AT1G18850, AT1G18900, AT1G19310, AT1G19490, AT1G19600, AT1G19680, AT1G19710, AT1G19835, AT1G19900, AT1G19960, AT1G19970, AT1G19980, AT1G20135, AT1G20300, AT1G20310, AT1G20410, AT1G20520, AT1G20550, AT1G20810, AT1G20950, AT1G21528, AT1G21680, AT1G21770, AT1G21790, AT1G21975,
AT1G22010, AT1G22040, AT1G22065, AT1G22110, AT1G22190, AT1G22230, AT1G22480, AT1G22510, AT1G22610, AT1G22790, AT1G22882, AT1G22930, AT1G23052, AT1G23074, AT1G23390, AT1G24030, AT1G24110, AT1G24130, AT1G24480, AT1G24485, AT1G24530, AT1G24620, AT1G25230, AT1G25320, AT1G25988,
AT1G26218, AT1G26270, AT1G26300, AT1G26370, AT1G26665, AT1G26680, AT1G26790, AT1G26795, AT1G26815, AT1G27030, AT1G27200, AT1G27300, AT1G27420, AT1G27670, AT1G27700, AT1G27710, AT1G28020, AT1G28030, AT1G28100, AT1G28135, AT1G28160, AT1G28190, AT1G28304, AT1G28375, AT1G28390,
AT1G28395, AT1G28710, AT1G28730, AT1G28740, AT1G29179, AT1G29430, AT1G29550, AT1G29620, AT1G29660, AT1G29670, AT1G30070, AT1G30090, AT1G30350, AT1G30660, AT1G30690, AT1G30740, AT1G30780, AT1G30830, AT1G31163, AT1G31370, AT1G31410, AT1G31720, AT1G31875, AT1G32690, AT1G32810,
AT1G32910, AT1G32930, AT1G32970, AT1G32975, AT1G33270, AT1G33680, AT1G33770, AT1G33850, AT1G34060, AT1G34095, AT1G34200, AT1G34392, AT1G35330, AT1G36095, AT1G36922, AT1G42120, AT1G42525, AT1G42960, AT1G43005, AT1G43820, AT1G44224, AT1G44608, AT1G44674, AT1G44941, AT1G44990,
AT1G45163, AT1G45238, AT1G45240, AT1G45243, AT1G45545, AT1G47900, AT1G47946, AT1G48280, AT1G48400, AT1G48530, AT1G48540, AT1G48690, AT1G48698, AT1G48953, AT1G48960, AT1G49032, AT1G49460, AT1G49680, AT1G49740, AT1G49800, AT1G49870, AT1G49960, AT1G50380, AT1G50590, AT1G50650,
AT1G50750, AT1G50910, AT1G50930, AT1G51030, AT1G51402, AT1G51730, AT1G51850, AT1G52050, AT1G52200, AT1G52325, AT1G52330, AT1G52460, AT1G52470, AT1G52750, AT1G52820, AT1G52855, AT1G53400, AT1G53541, AT1G53600, AT1G53610, AT1G53640, AT1G54280, AT1G54400, AT1G54700, AT1G54850,
AT1G55175, AT1G55240, AT1G55260, AT1G55546, AT1G55830, AT1G56020, AT1G56220, AT1G56620, AT1G56700, AT1G57790, AT1G57830, AT1G58037, AT1G58120, AT1G58122, AT1G58265, AT1G59690, AT1G60000, AT1G60130, AT1G60690, AT1G60900, AT1G60913, AT1G61050, AT1G61065, AT1G61170, AT1G61180,
AT1G61260, AT1G61420, AT1G61480, AT1G61610, AT1G61667, AT1G61750, AT1G61920, AT1G62240, AT1G62250, AT1G62290, AT1G62370, AT1G62880, AT1G63010, AT1G63105, AT1G63290, AT1G63640, AT1G63740, AT1G63750, AT1G63850, AT1G64107, AT1G64235, AT1G64340, AT1G64370, AT1G64470, AT1G64530,
AT1G64800, AT1G64910, AT1G65000, AT1G65070, AT1G65180, AT1G66110, AT1G66190, AT1G66220, AT1G66852, AT1G66940, AT1G67000, AT1G67020, AT1G67325, AT1G67330, AT1G67360, AT1G67580, AT1G67590, AT1G67700, AT1G67780, AT1G67855, AT1G67910, AT1G68030, AT1G68040, AT1G68180, AT1G68200,
AT1G68220, AT1G68260, AT1G68440, AT1G68585, AT1G68600, AT1G68770, AT1G68810, AT1G68862, AT1G69080, AT1G69150, AT1G69520, AT1G69526, AT1G69580, AT1G69660, AT1G69710, AT1G69800, AT1G69860, AT1G70160, AT1G70200, AT1G70250, AT1G70380, AT1G70581, AT1G70590, AT1G70620, AT1G70680,
AT1G70720, AT1G70900, AT1G70960, AT1G70990, AT1G71110, AT1G71235, AT1G71691, AT1G71865, AT1G71910, AT1G72200, AT1G72420, AT1G72460, AT1G72510, AT1G72640, AT1G72690, AT1G72760, AT1G72790, AT1G72880, AT1G73110, AT1G73200, AT1G73400, AT1G73510, AT1G73530, AT1G73580, AT1G73660,
AT1G73750, AT1G74280, AT1G74830, AT1G75280, AT1G75300, AT1G75420, AT1G75530, AT1G75590, AT1G75717, AT1G75760, AT1G75870, AT1G76050, AT1G76170, AT1G76190, AT1G76210, AT1G76220, AT1G76510, AT1G76620, AT1G76670, AT1G76728, AT1G76830, AT1G77010, AT1G77020, AT1G77280, AT1G77330,
AT1G77500, AT1G77520, AT1G77600, AT1G77682, AT1G77700, AT1G77815, AT1G77932, AT1G77992, AT1G78170, AT1G78260, AT1G78480, AT1G78560, AT1G79010, AT1G80000, AT1G80120, AT1G80150, AT1G80200, AT1G80220, AT1G80360, AT1G80500, AT1G80520, AT1G80570, AT1G80910, AT1G80970, AT2G01023,
AT2G01100, AT2G01275, AT2G01300, AT2G01310, AT2G01330, AT2G01480, AT2G01818, AT2G01820, AT2G01900, AT2G02680, AT2G02700, AT2G02840, AT2G02960, AT2G03110, AT2G03260, AT2G03320, AT2G03490, AT2G03550, AT2G03610, AT2G03780, AT2G03980, AT2G04063, AT2G04115, AT2G04170, AT2G04570,
AT2G04680, AT2G04900, AT2G04910, AT2G04920, AT2G05320, AT2G05400, AT2G05755, AT2G05970, AT2G07687, AT2G08986, AT2G10020, AT2G10450, AT2G10602, AT2G10921, AT2G11778, AT2G11851, AT2G12290, AT2G12475, AT2G13630, AT2G14390, AT2G14520, AT2G14900, AT2G15029, AT2G15340, AT2G15610,
AT2G15770, AT2G16005, AT2G16380, AT2G16405, AT2G16450, AT2G16668, AT2G16730, AT2G17150, AT2G17160, AT2G17295, AT2G17300, AT2G17530, AT2G17556, AT2G17600, AT2G17680, AT2G17740, AT2G18360, AT2G18370, AT2G18400, AT2G18540, AT2G18721, AT2G18876, AT2G18980, AT2G19220, AT2G19610,
AT2G19780, AT2G20320, AT2G20463, AT2G20465, AT2G20470, AT2G20613, AT2G21188, AT2G21380, AT2G21465, AT2G21990, AT2G22122, AT2G22370, AT2G22530, AT2G22880, AT2G22890, AT2G22940, AT2G22955, AT2G23020, AT2G23060, AT2G23100, AT2G23110, AT2G23360, AT2G23650, AT2G23755, AT2G24040,
AT2G24130, AT2G24170, AT2G24600, AT2G25312, AT2G25482, AT2G25605, AT2G25640, AT2G25780, AT2G25890, AT2G25980, AT2G25990, AT2G26200, AT2G26500, AT2G26840, AT2G27460, AT2G27650, AT2G27830, AT2G28060, AT2G28200, AT2G28360, AT2G28370, AT2G28540, AT2G28671, AT2G28680, AT2G28690,
AT2G29340, AT2G29654, AT2G29660, AT2G29710, AT2G30350, AT2G30362, AT2G30550, AT2G30990, AT2G31220, AT2G31271, AT2G31540, AT2G31800, AT2G31810, AT2G32970, AT2G33180, AT2G33205, AT2G33260, AT2G33970, AT2G34080, AT2G34110, AT2G34170, AT2G34185, AT2G34315, AT2G34320, AT2G34350,
AT2G34480, AT2G34580, AT2G34585, AT2G34620, AT2G34730, AT2G35290, AT2G35615, AT2G35637, AT2G35820, AT2G35880, AT2G36053, AT2G36170, AT2G36255, AT2G36260, AT2G36330, AT2G36430, AT2G36440, AT2G36470, AT2G36570, AT2G36571, AT2G36580, AT2G36690, AT2G36885, AT2G36916, AT2G37130,
AT2G37400, AT2G37600, AT2G37610, AT2G38180, AT2G38570, AT2G38790, AT2G38970, AT2G39000, AT2G39240, AT2G39390, AT2G39400, AT2G39445, AT2G39520, AT2G39560, AT2G39640, AT2G39710, AT2G39850, AT2G39920, AT2G40050, AT2G40081, AT2G40250, AT2G40360, AT2G40390, AT2G40480, AT2G40530,
AT2G40580, AT2G40640, AT2G40802, AT2G40820, AT2G41080, AT2G41120, AT2G41130, AT2G41380, AT2G41600, AT2G41610, AT2G41670, AT2G41810, AT2G41840, AT2G41970, AT2G41980, AT2G41990, AT2G42060, AT2G42150, AT2G42170, AT2G42425, AT2G42690, AT2G42700, AT2G42910, AT2G42955, AT2G42990,
AT2G43255, AT2G43261, AT2G43320, AT2G43445, AT2G43610, AT2G43660, AT2G43670, AT2G43740, AT2G43800, AT2G43850, AT2G43880, AT2G43890, AT2G44010, AT2G44210, AT2G44230, AT2G44430, AT2G44581, AT2G44600, AT2G44710, AT2G44920, AT2G45010, AT2G45040, AT2G45630, AT2G45810, AT2G45910,
AT2G45940, AT2G46140, AT2G46192, AT2G46320, AT2G46375, AT2G46494, AT2G46535, AT2G46550, AT2G46600, AT2G46810, AT2G46915, AT2G47150, AT2G47360, AT2G47410, AT2G47440, AT2G47550, AT2G47560, AT2G47790, AT2G47880, AT3G01190, AT3G01202, AT3G01322, AT3G01513, AT3G01720, AT3G01730,
AT3G01800, AT3G01890, AT3G02220, AT3G02242, AT3G02530, AT3G02670, AT3G02960, AT3G03230, AT3G03240, AT3G03272, AT3G03280, AT3G03550, AT3G03610, AT3G03680, AT3G03828, AT3G03870, AT3G04732, AT3G04854, AT3G04900, AT3G04903, AT3G05220, AT3G05270, AT3G05345, AT3G05540, AT3G05905,
AT3G05910, AT3G06142, AT3G06210, AT3G06280, AT3G06620, AT3G06670, AT3G06760, AT3G06770, AT3G06870, AT3G07000, AT3G07110, AT3G07310, AT3G07540, AT3G07600, AT3G07730, AT3G08030, AT3G08490, AT3G08530, AT3G09000, AT3G09020, AT3G09380, AT3G09510, AT3G09950, AT3G09960, AT3G10030,
AT3G10035, AT3G10116, AT3G10260, AT3G10330, AT3G10790, AT3G10815, AT3G10820, AT3G10900, AT3G11110, AT3G11370, AT3G11530, AT3G11773, AT3G11780, AT3G11800, AT3G11810, AT3G11920, AT3G12150, AT3G12650, AT3G12710, AT3G12965, AT3G13061, AT3G13062, AT3G13227, AT3G13277, AT3G13594,
AT3G13650, AT3G13672, AT3G13686, AT3G13820, AT3G13900, AT3G14260, AT3G14320, AT3G14470, AT3G14520, AT3G14560, AT3G14880, AT3G14910, AT3G15111, AT3G15130, AT3G15605, AT3G15700, AT3G15760, AT3G15780, AT3G15860, AT3G15870, AT3G15890, AT3G16117, AT3G16120, AT3G16160, AT3G16180,
AT3G16580, AT3G16650, AT3G16780, AT3G16840, AT3G17080, AT3G17130, AT3G17340, AT3G17490, AT3G17998, AT3G18360, AT3G18410, AT3G18460, AT3G18773, AT3G19030, AT3G19035, AT3G19400, AT3G19440, AT3G19480, AT3G19895, AT3G20030, AT3G20150, AT3G20490, AT3G20690, AT3G20820, AT3G21351,
AT3G21460, AT3G21600, AT3G21670, AT3G21710, AT3G21770, AT3G21960, AT3G22142, AT3G22150, AT3G22220, AT3G22470, AT3G22520, AT3G22730, AT3G22800, AT3G22920, AT3G23090, AT3G23170, AT3G23171, AT3G23255, AT3G23270, AT3G23480, AT3G23550, AT3G23633, AT3G23690, AT3G23750, AT3G23850,
AT3G24490, AT3G24516, AT3G24535, AT3G25120, AT3G25130, AT3G25210, AT3G25240, AT3G25290, AT3G25600, AT3G25640, AT3G25715, AT3G25950, AT3G26390, AT3G26440, AT3G26460, AT3G26561, AT3G26860, AT3G26920, AT3G27120, AT3G27240, AT3G27250, AT3G27270, AT3G27360, AT3G27390, AT3G27500,
AT3G27520, AT3G28440, AT3G28590, AT3G28650, AT3G28680, AT3G28830, AT3G28940, AT3G29260, AT3G29300, AT3G30460, AT3G30769, AT3G32040, AT3G32050, AT3G32052, AT3G33528, AT3G33530, AT3G42160, AT3G43490, AT3G43610, AT3G43890, AT3G43940, AT3G43950, AT3G43960, AT3G44010, AT3G44020,
AT3G44190, AT3G44235, AT3G44590, AT3G44610, AT3G44630, AT3G44780, AT3G44783, AT3G44980, AT3G45070, AT3G45110, AT3G45630, AT3G45680, AT3G45840, AT3G46260, AT3G46310, AT3G46410, AT3G46470, AT3G46666, AT3G46668, AT3G46700, AT3G46720, AT3G46950, AT3G47210, AT3G47341, AT3G47342,
AT3G47347, AT3G47348, AT3G47980, AT3G48380, AT3G48400, AT3G48980, AT3G49115, AT3G49220, AT3G49307, AT3G49350, AT3G49420, AT3G49460, AT3G49630, AT3G49830, AT3G50020, AT3G50290, AT3G50337, AT3G50540, AT3G50570, AT3G50640, AT3G50665, AT3G50674, AT3G50720, AT3G50800, AT3G50810,
AT3G51070, AT3G51150, AT3G51200, AT3G51360, AT3G51400, AT3G51980, AT3G51990, AT3G52060, AT3G52070, AT3G52700, AT3G52870, AT3G52920, AT3G53100, AT3G53190, AT3G53220, AT3G53235, AT3G53400, AT3G53402, AT3G53590, AT3G53830, AT3G53930, AT3G53940, AT3G53950, AT3G54240, AT3G54310,
AT3G54440, AT3G54730, AT3G54740, AT3G54880, AT3G55140, AT3G55420, AT3G55550, AT3G55570, AT3G55690, AT3G56030, AT3G56080, AT3G56260, AT3G56270, AT3G56408, AT3G56480, AT3G57062, AT3G57072, AT3G57280, AT3G57320, AT3G57380, AT3G57790, AT3G58000, AT3G58020, AT3G58193, AT3G58196,
AT3G58210, AT3G58270, AT3G58320, AT3G58410, AT3G58720, AT3G58877, AT3G59330, AT3G59370, AT3G59470, AT3G59590, AT3G59680, AT3G59730, AT3G59830, AT3G59850, AT3G59940, AT3G60200, AT3G60260, AT3G60540, AT3G60560, AT3G60590, AT3G60680, AT3G60690, AT3G60730, AT3G60790, AT3G60850,
AT3G61270, AT3G61300, AT3G61310, AT3G61320, AT3G61360, AT3G61370, AT3G61545, AT3G61550, AT3G61678, AT3G61700, AT3G61750, AT3G61755, AT3G61800, AT3G61898, AT3G61920, AT3G62000, AT3G62040, AT3G62270, AT3G62310, AT3G62336, AT3G62400, AT3G62560, AT3G62570, AT3G62640, AT3G62650,
AT3G62730, AT3G62735, AT3G62820, AT3G62907, AT3G62940, AT3G62988, AT3G62990, AT3G63090, AT3G63210, AT3G63240, AT3G63270, AT4G00305, AT4G00560, AT4G00810, AT4G00905, AT4G00975, AT4G01130, AT4G01170, AT4G01240, AT4G01330, AT4G01335, AT4G01600, AT4G01703, AT4G01735, AT4G02000,
AT4G02140, AT4G02190, AT4G02550, AT4G02620, AT4G02630, AT4G02715, AT4G02820, AT4G02830, AT4G03200, AT4G03220, AT4G03728, AT4G05497, AT4G05632, AT4G06599, AT4G06701, AT4G07786, AT4G08039, AT4G08151, AT4G08250, AT4G08267, AT4G08960, AT4G09110, AT4G09630, AT4G09760, AT4G09860,
AT4G10450, AT4G10520, AT4G10790, AT4G10815, AT4G10895, AT4G10910, AT4G10930, AT4G11030, AT4G11211, AT4G11550, AT4G11745, AT4G11845, AT4G11990, AT4G12130, AT4G12410, AT4G12580, AT4G12670, AT4G12930, AT4G12940, AT4G12950, AT4G13180, AT4G13400, AT4G13490, AT4G13600, AT4G13840,
AT4G14490, AT4G14500, AT4G14650, AT4G14720, AT4G14819, AT4G14930, AT4G15150, AT4G15165, AT4G15460, AT4G15470, AT4G15520, AT4G15545, AT4G15990, AT4G16060, AT4G16090, AT4G16155, AT4G16180, AT4G16190, AT4G16195, AT4G16220, AT4G16270, AT4G16430, AT4G16450, AT4G16451, AT4G16560,
AT4G16765, AT4G16835, AT4G16930, AT4G17100, AT4G17280, AT4G17453, AT4G17505, AT4G17690, AT4G17765, AT4G17790, AT4G17840, AT4G17850, AT4G17900, AT4G18260, AT4G18282, AT4G18540, AT4G18670, AT4G18823, AT4G18850, AT4G18970, AT4G19220, AT4G19460, AT4G19860, AT4G20330, AT4G20820,
AT4G21215, AT4G21216, AT4G21323, AT4G21570, AT4G21620, AT4G21630, AT4G21930, AT4G22120, AT4G22214, AT4G22485, AT4G22592, AT4G22660, AT4G22666, AT4G22750, AT4G22800, AT4G22810, AT4G22870, AT4G23340, AT4G23432, AT4G23670, AT4G23680, AT4G23880, AT4G23882, AT4G23895, AT4G23900,
AT4G24290, AT4G24910, AT4G24973, AT4G25610, AT4G25660, AT4G25770, AT4G25780, AT4G25845, AT4G25930, AT4G26120, AT4G26170, AT4G26190, AT4G26210, AT4G26255, AT4G26280, AT4G26380, AT4G26470, AT4G26542, AT4G26660, AT4G26990, AT4G27190, AT4G27290, AT4G27300, AT4G27480, AT4G27740,
AT4G28010, AT4G28030, AT4G28300, AT4G28330, AT4G28340, AT4G28350, AT4G28650, AT4G28940, AT4G29110, AT4G29200, AT4G29270, AT4G29620, AT4G29640, AT4G29870, AT4G29890, AT4G29930, AT4G29960, AT4G29980, AT4G30170, AT4G30410, AT4G30760, AT4G30940, AT4G31020, AT4G31340, AT4G31360,
AT4G31470, AT4G31480, AT4G31510, AT4G32030, AT4G32110, AT4G32375, AT4G32924, AT4G32930, AT4G32970, AT4G33670, AT4G33720, AT4G33890, AT4G34560, AT4G34600, AT4G34690, AT4G34695, AT4G34800, AT4G34910, AT4G35025, AT4G35030, AT4G35070, AT4G35110, AT4G35130, AT4G35160, AT4G35380,
AT4G35670, AT4G35690, AT4G35710, AT4G35850, AT4G36170, AT4G36530, AT4G36770, AT4G36790, AT4G36980, AT4G37080, AT4G37100, AT4G37225, AT4G37235, AT4G37510, AT4G37690, AT4G38030, AT4G38040, AT4G38225, AT4G38401, AT4G38410, AT4G38690, AT4G38710, AT4G39130, AT4G39361, AT4G39470,
AT4G39570, AT4G39720, AT4G40050, AT4G40080, AT5G01075, AT5G01120, AT5G01230, AT5G01250, AT5G01710, AT5G01712, AT5G01881, AT5G02025, AT5G02330, AT5G02480, AT5G02590, AT5G02850, AT5G02860, AT5G02890, AT5G02990, AT5G03310, AT5G03445, AT5G03510, AT5G03705, AT5G04020, AT5G04080,
AT5G04250, AT5G04440, AT5G04760, AT5G04885, AT5G04970, AT5G05090, AT5G05230, AT5G05280, AT5G05282, AT5G05400, AT5G05650, AT5G05657, AT5G05890, AT5G05945, AT5G06050, AT5G06110, AT5G06470, AT5G06490, AT5G06520, AT5G06670, AT5G06730, AT5G06930, AT5G07170, AT5G07225, AT5G07230,
AT5G07430, AT5G07571, AT5G07620, AT5G07630, AT5G07870, AT5G09580, AT5G09976, AT5G10160, AT5G10570, AT5G10620, AT5G10650, AT5G10750, AT5G10770, AT5G11000, AT5G11010, AT5G11225, AT5G11280, AT5G11650, AT5G11870, AT5G11910, AT5G11980, AT5G11990, AT5G12043, AT5G12050, AT5G12323,
AT5G12930, AT5G12940, AT5G12970, AT5G13090, AT5G13500, AT5G14105, AT5G14360, AT5G14390, AT5G14460, AT5G15030, AT5G15120, AT5G15180, AT5G15500, AT5G15510, AT5G15780, AT5G16040, AT5G16430, AT5G16520, AT5G16567, AT5G16730, AT5G16740, AT5G16890, AT5G16900, AT5G16920, AT5G17073,
AT5G17570, AT5G17600, AT5G17730, AT5G17740, AT5G17750, AT5G17795, AT5G17820, AT5G17960, AT5G18085, AT5G18150, AT5G18260, AT5G18310, AT5G18362, AT5G18550, AT5G18710, AT5G19030, AT5G19095, AT5G19270, AT5G19440, AT5G19480, AT5G19580, AT5G19590, AT5G19890, AT5G20030, AT5G20110,
AT5G20580, AT5G20700, AT5G20740, AT5G20885, AT5G20970, AT5G21050, AT5G21070, AT5G21080, AT5G21090, AT5G21100, AT5G22315, AT5G22355, AT5G22390, AT5G22460, AT5G23180, AT5G23510, AT5G23520, AT5G23680, AT5G23690, AT5G23700, AT5G23750, AT5G24000, AT5G24010, AT5G24316, AT5G24500,
AT5G24570, AT5G24650, AT5G24880, AT5G25530, AT5G25757, AT5G26010, AT5G26100, AT5G26300, AT5G26320, AT5G26730, AT5G26990, AT5G27300, AT5G27370, AT5G27430, AT5G27850, AT5G27930, AT5G28190, AT5G28262, AT5G28642, AT5G28740, AT5G35526, AT5G35570, AT5G35730, AT5G35732, AT5G35740,
AT5G36002, AT5G36240, AT5G37430, AT5G37930, AT5G37980, AT5G38090, AT5G38160, AT5G38500, AT5G38650, AT5G38780, AT5G38980, AT5G39330, AT5G39390, AT5G39630, AT5G39970, AT5G40590, AT5G40595, AT5G40600, AT5G40720, AT5G40900, AT5G40945, AT5G41270, AT5G41380, AT5G41390, AT5G41614,
AT5G41980, AT5G42360, AT5G42430, AT5G42530, AT5G42591, AT5G42700, AT5G42840, AT5G43100, AT5G43535, AT5G43680, AT5G43695, AT5G43820, AT5G44000, AT5G44265, AT5G44270, AT5G44290, AT5G44350, AT5G44375, AT5G44380, AT5G44410, AT5G44582, AT5G44585, AT5G44660, AT5G45170, AT5G45200,
AT5G45310, AT5G45350, AT5G45530, AT5G45580, AT5G45630, AT5G45760, AT5G45973, AT5G46000, AT5G46100, AT5G46595, AT5G46780, AT5G46840, AT5G46930, AT5G47030, AT5G47060, AT5G47180, AT5G47540, AT5G47620, AT5G47890, AT5G47940, AT5G47970, AT5G48220, AT5G48320, AT5G48370, AT5G48385,
AT5G48465, AT5G48470, AT5G48657, AT5G48660, AT5G48740, AT5G49200, AT5G49210, AT5G49600, AT5G49710, AT5G49760, AT5G49900, AT5G49990, AT5G50090, AT5G50335, AT5G50420, AT5G51055, AT5G51260, AT5G51340, AT5G51380, AT5G51610, AT5G51730, AT5G51770, AT5G51845, AT5G51950, AT5G52130,
AT5G52140, AT5G52150, AT5G52280, AT5G52670, AT5G52710, AT5G52815, AT5G52820, AT5G52840, AT5G53100, AT5G53110, AT5G53380, AT5G53486, AT5G53780, AT5G53790, AT5G53920, AT5G54130, AT5G54148, AT5G54300, AT5G54340, AT5G54630, AT5G55110, AT5G55180, AT5G55350, AT5G55530, AT5G55650,
AT5G56040, AT5G56770, AT5G57035, AT5G57060, AT5G57070, AT5G57400, AT5G57567, AT5G57610, AT5G57625, AT5G57670, AT5G57760, AT5G57770, AT5G57785, AT5G57860, AT5G57885, AT5G58300, AT5G58390, AT5G58400, AT5G58784, AT5G58787, AT5G58830, AT5G59100, AT5G59110, AT5G59140, AT5G59360,
AT5G59540, AT5G59660, AT5G59732, AT5G60310, AT5G60320, AT5G60400, AT5G60520, AT5G60680, AT5G61240, AT5G61290, AT5G61370, AT5G61540, AT5G61550, AT5G61560, AT5G61570, AT5G61660, AT5G61710, AT5G62130, AT5G62340, AT5G62350, AT5G62360, AT5G62370, AT5G62570, AT5G62760, AT5G62800,
AT5G62820, AT5G63080, AT5G63120, AT5G63130, AT5G63180, AT5G63240, AT5G63270, AT5G63280, AT5G63350, AT5G63370, AT5G63410, AT5G63930, AT5G63990, AT5G64030, AT5G64250, AT5G64320, AT5G64430, AT5G64680, AT5G65320, AT5G65340, AT5G65360, AT5G65370, AT5G65533, AT5G65535, AT5G65540,
AT5G65650, AT5G65687, AT5G65880, AT5G65990, AT5G66050, AT5G66240, AT5G66330, AT5G66340, AT5G66430, AT5G66567, AT5G66568, AT5G66590, AT5G66840, AT5G66860, AT5G66960, AT5G66985, AT5G67220, AT5G67430, AT5G67460, AT5G67550, AT5G67610, AT5MAT, ATB BETA, ATCAD4, ATCHX7,
ATCS, ATCSA-1, ATG12A, ATG2, ATG8E, ATH13, AtIPCS2, ATK4, ATL15, ATMDAR2, ATML1, ATOEP16-2, ATP-PRT2, ATPMEPCRC, ATPMEPCRD, AtPOT1b, AtS40-3, ATSPS4F, ATU2AF35A, AVA-P4, AXS2, BAG2, BAM1, BAM2, BAM7,
BAP2, BAS, BAT1, BBX12, BBX14, BBX15, BCA5, BCA6, BDG1, BEE2, BETA-VPE, BGAL1, BGAL8, BGL2, BGLU16, BGLU17, BGLU22, BGLU33, BGLU45, BGLU47, bHLH071, bHLH115, bHLH34, BIL4, BIN4,
BIR1, BIR6, BMY3, BRK1, BRS1, BRU6, BRX-LIKE3, BRXL4, BSK2, BSMT1, BST1, BT1, BTR1L, BZIP27, bZIP3, bZIP4, bZIP58, CAB3, CAD5, CAD9, CALS1, CALS5, CAM2, CAM3, CAT1,
CAT3, CAX2, CAX3, CAX7, CBL9, CCD7, CCD8, CCR2, CDC20.2, CDC45, CDC6, CEF, CEP2, CER2, CER4, CES, CESA1, CHB3, CHX17, CHX21, CHX6B, CIA2, CIB22, CINV2, CIP1,
CIP111, CIP7, CIPK12, CIPK25, CIPK5, CIPK8, CIPK9, CKB1, CKX2, CKX3, CLC2, CLE18, CLE2, CLE21, CLE8, CLPP4, CM3, CNBT1, CNGC17, CNGC18, CNGC7, CNX1, COBL1, COBL6, COBL7,
COW1, cpHsc70-2, CPK20, CPK29, CPK4, CPK6, CPL3, CPNIFS, CPR1, CPR5, CRK, CRK25, CRK30, CRK7, CRLK1, CRR2, CSI1, CSK, CSLB02, CSLD3, CSLD4, CSP41A, CSY1, CSY5, cwINV6,
CYCA3;4, CYCB2;1, CYCD3;2, CYN, CYP705A1, CYP705A30, CYP705A33, CYP705A8, CYP706A3, CYP710A1, CYP710A4, CYP714A1, CYP71A19, CYP71A24, CYP71B16, CYP71B22, CYP71B26, CYP71B29, CYP71B36, CYP71B37, CYP71B4, CYP71B7, CYP72C1, CYP79B3, CYP79C1,
CYP79C2, CYP86A2, CYP94D2, CYP96A13, CYP96A9, CYSC1, DAF1, DES-1-LIKE, DEX1, DGL1, DHAR2, DHDPS2, DIC3, DIN2, DL1C, DL1D, DL1E, DML1, DMP7, DMR6, DND1, DOF2.4, DOF4.7, DPMS3, DRB5,
DREB2B, DRM2, DRT100, DSEL, DUF2, DXPS1, DXR, EBS, EC1.4, ECA2, ECA3, ECT10, EDA21, EDA36, EDA39, EDR2, EFS, EIF3C, EIF4G, eIFiso4G1, ELF4, ELI3-1, ELM1, emb1579, EMB1895,
emb1974, EMB2001, emb2076, emb2184, EMB2247, emb2410, emb2458, EMB2745, EMB2758, EMB3137, EMB3147, ENODL18, ENODL8, ENP, ENT1, ENT7, ERD14, ERF53, ERL1, ERMO2, ESE2, ESR1, ETC1, EXL6, EXLA2,
EXLA3, EXO70C1, EXO70D2, EXO70F1, EXPA11, EXPA16, EXPA17, EXPA21, EXPA7, EXPB3, FAAH, FAB1, FAF1, FAR1, FATB, FBS3, FBX2, FEI1, Fes1B, FEY, FEZ, FHY1, FIB2, FIP1, FKBP15-1,
FLD, FLS5, FMA, FOP1, FRS1, FRS9, FRUCT5, FUC95A, FUS9, FUT4, FXG1, FYPP3, G18E, GALS3, GAMMA-H2AX, GASA4, GATA12, GATA15, GATA23, GATL5, GAUT11, GAUT14, GAUT15, GBF2, GCS1,
GDU3, GGT2, GGT4, GH9B5, GID1A, GIF3, GIS, GL2, GLP5, GLR2, GLR2.6, GLY3, GLYI4, GLYR1, GONST3, GONST4, GPDHp, GPX1, GRH1, GRL, GRP2B, GRP5, GRX480, GRXS13, GSL1,
GSTF10, GSTF4, GSTF5, GSTU16, GSTU28, GSTU3, GTF2H2, GTG1, GTR1, GulLO3, GulLO5, GulLO7, H2AXA, HAB1, HAC5, HAE, HAI1, HAP13, HAT1, HAT2, HAT3, HB-12, HB-2, HB-7, HB17,
HB32, HB34, HBT, HCF153, HDA7, HDG3, HEB1, HEC3, HEMG2, HGL1, HIPP25, HK5, HKT1, HLS1, HMGB2, HO4, HSFA6B, HSFB3, HSL1, HSL2, HSP17.4, HSP60-2, HTA13, HTB11, HUB2,
HVA22F, HYH, HYL1, HYR1, IAA14, IAA16, IBM1, ICME-LIKE2, ICR1, IDD11, IDD16, IDH-VI, IDL5, IGMT1, ING2, INT1, IPP1, IPT8, IPT9, IQD1, IQD12, IQD19, IQD28, IQD29, IQD5,
IRX14, IRX14-L, ISA1, J2, JAL34, JP630, JR1, KAPP, KCO2, KEA1, KINESIN-12B, KING1, KOB1, KT1, LAC12, LAC16, LAC7, LAG1, LARP1c, LAX3, LAZ1, LBD11, LBD16, LBD19, LBD32,
LBD37, LCR, LCR1, LCR29, LCR36, LCR60, LCR61, LCR81, LDL2, LEP, LHCA2, LHCB5, LIG1, LINC2, LNG1, LNO1, LOG9, LOS1, LOS4, LOX4, LOX5, LPAT3, LpxD1, LRL1, LRX3,
LSH4, LSH5, LSH7, LSU1, LSU2, LTO1, LTP2, LUL4, LUP1, LUP5, MAN1, MAN2, MAP70-1, MAP70-4, MAP70-5, MAPKKK15, MAPKKK19, MAPKKK20, MAPR3, MC6, MCA1, MCA2, MCM10, MDA1, MDO1,
MDP40, MEE11, MEE12, MEE13, MEE16, MEE23, MEE26, MEE27, MEE60, MEE65, MEE9, MEF8, MES9, MFDX2, MGT1, MIF1, MIR157a, MIR163, MIR164c, MIR166f, MIR166g, MIR167c, MIR169d, MIR171a, MIR172c,
MIR172e, MIR391, MIR393a, MIR416, MIR472, MIR822, MIR858a, MIR865, MKK7, MLP28, MLP34, MLP423, mMDH2, MMZ3, MOD1, MPK15, MPK20, MPPalpha, MRH1, MRPL11, MSI3, MSL10, MSL2, MSR1, MSS1,
MT2A, MTACP-1, mtACP3, MTO2, MUR1, MUR3, MVD1, MYB105, MYB106, MYB14, MYB21, MYB4, MYB40, MYB47, MYB58, MYB67, MYB81, MYB82, MYB83, MYB89, MYB9, MYB94, MYBC1, MYC2, MYC4,
NAC032, NAC052, NAC061, NAC1, NAC2, NADK1, NADP-ME2, NAI2, NAMT1, NAP, NAP5, NAS2, NAS3, NCED3, NCED9, NDA2, NDF5, NdhO, NdhS, NEK2, NET2C, NF-YA4, NF-YB5, NF-YC7, NF-YC8,
NFD6, NG1, NHL2, NHO1, NHX3, NHX5, NIP6;1, NLP1, NOF1, NOGC1, NOP56, NPC1, NPGR1, NQR, NRPA2, NRPB9B, NRPE5, NRT1:2, NRT2:1, NS1, NSN1, NSP4, NST1, NTL, NTL8,
NTM1, NTMC2T2.1, NTRC, NTT, NUDT12, NUDT4, OBE1, OCT2, OCT4, OCT6, OFP15, OPS, OPT2, OPT6, ORP4B, OTP81, OTP82, PAA1, PABN1, PAI2, PAL1, PAP18, PAP2, PAPS3, PARVUS,
PBP1, PBS1, PCK1, PCME, PDC3, PDE135, PDF1, PDF1.5, PDIL1-2, PDIL1-6, PDIL5-3, PDLP1, PDLP8, PEL1, PEP7, PEPKR2, PEPR1, PEPR2, PERK10, PEX19-2, PEX4, PFK2, PFK5, PGA4, PGAZAT,
PGPS2, PGR7, PGSIP5, PGSIP8, PHT4;1, PHV, PHYLLO, PIF3, PIF4, PIL6, PIN5, PIN8, PIP1A, PIP1B, PIP1C, PIP2;4, PIP2B, PIP5K1, PIP5K9, PIRL5, PIRL6, PIRL7, PIS1, PK1B, PKDM7D,
PKS4, PKT3, PLA2-ALPHA, PLC1, PLC9, PLDDELTA, PLE, PLIM2a, PLP1, PLT1, PMAT1, PMEI1, PMI15, PMR5, PMSR2, POLA3, POP2, PP2-A1, PP2-A12, PP2-A13, PP2-A2, PP2-A8, PP2-B4, PPa4, PPX2,
PRA1.B2, PRA1.B3, PRA1.F1, PRE1, PRF4, PRN, PROPEP6, PRORP1, PRS, PSAT1, PSB28, PSBO1, PSBR, PSK1, PSK3, PSK4, PSK5, PSRP2, PSY1R, PTAC15, PTAC4, PTF1, PTI1-4, PTL, PTR3,
PUB19, PUB29, PUB39, PUCHI, PUM25, PYD4, PYL5, QRT3, QWRF4, RAB11c, RAB1C, RAB7B, RAB8, RABA1b, RABA1e, RABA2c, RABA2D, RABA5d, RABH1a, RAC10, RALF23, RALFL18, RALFL24, RALFL6, RAP2.2,
RAPTOR2, RBE, RBL, RBL12, RBL4, RBL7, RCA, RCI2A, RD19, RD28, RDM4, RECA2, RecQl3, RFL1, RGE1, RGF9, RGTA2, RH39, RHA1, RHA2B, RHD1, RHM1, RIC3, RIC4, RKD2,
RKD4, RL6, RLK, RLP21, RLP29, RLP34, RLP44, RLP56, RNS1, ROC5, ROD1, ROP9, ROPGEF3, ROPGEF4, RP1, RPF2, RPL18, RPL27, RPN8A, RPS11-BETA, RPS15AD, RPS17, RPS19, RPS28, RPT6A,
RR16, RRA3, RRP41L, RSZ22a, RTFL14, RTFL6, RTM2, RTNLB13, RUG2, RUL1, RUP1, RWA2, SAE2, SAG13, SAL2, SAM-2, SAUR24, SBP3, SBT4.13, SCL14, scpl28, scpl36, SCRL13, SDE3, SDG4,
SDR4, SDR5, SEC61 BETA, SEN1, SERAT2;1, SFR2, SGP1, SGP2, SGR5, SHB1, SHD, SHH1, SHOT1, SHP2, SIG4, SIGE, SIP1, SIP4, SK13, SK15, SKIP3, SKS2, sks7, SKU5, SLD5,
SLK2, SMO1-1, SMP1, SNM1, SNRK2-8, SNRK2.5, SNX1, SOBER1, SOT7, SP1L3, SPH1, SPL1, SPL7, SPP, SPX4, SPY, SQD2, SRC2, SRF6, SRF7, SSI2, SSP5, STN7, STOP1, STP4,
STR18, STRS1, STY17, SUB, SUC5, SUC8, SUFE2, SULTR3;2, SULTR4;2, SUVR2, SVB, SVL1, SWEET11, SWEET17, SWI1, SYN3, SYP51, SYP71, SYP73, SYP81, SYTA, TAAC, TADA, TAF12, TAFII21,
TAR1, TAT3, TBL13, TBL14, TBL18, TBL25, TBL27, TBL28, TBL3, TBL38, TBL42, TBL43, TBL5, TBL6, TBP2, TCP11, TCTP, TDF1, TDP1, TET13, TET14, TGA3, TH1, THA2, THO7,
THY-2, TI2, TIM, TIM10, TIM44-2, TIR1, TLL1, TOC75-IV, TOM20-2, TON1B, TOPP9, TPL, TPP2, TPPG, TPR12, TPR7, TPS8, TRB1, TRFL6, TRFL7, TRFL9, TRM13, TRM17, TRM22, TRM23,
TRX5, TSBtype2, TSC10A, TSF, TT1, TTG2, TUA5, TUB1, TYRDC, UBC18, UBC29, UBC34, UBC36, UGT71C4, UGT71C5, UGT72E1, UGT73C1, UGT74B1, UGT74E2, UGT74F2, UGT76E12, UGT78D1, UGT84A1, UGT84B2, UMAMIT17,
UMAMIT33, UMAMIT36, UMAMIT4, UMAMIT42, UMAMIT47, UNE1, UNE12, UNE15, UPB1, UPL2, UPS1, URH1, UVR8, UXS1, VAG2, VAR1, VAR3, VDAC5, VHA-A, VHA-A2, VPS24.1, VPS46.1, VPS9A, VSP1, VSP2,
VTC5, WAKL5, WAV2, WDL1, WES1, WIN1, WIP4, WNK1, WNK7, WOX1, WOX5, WOX7, WRI1, WRKY12, WRKY18, WRKY27, WRKY3, WRKY31, WRKY32, WRKY49, WRKY62, WRKY65, WRKY66, WRKY69, WRKY8,
XBAT33, XBCP3, XCT, XDH2, XERO1, XIB, XIC, XIF, XK-1, XPL1, XRCC4, XRI1, XSP1, XTH10, XTH11, XTH16, XTH2, XTH3, Y14, YLS9, YUC2, YUC4, YUC9, YY1, ZF3,
ZFN2, ZFP1, ZFP6, ZIF1, ZIP12, ZIP3, ZPR3, ZPR4, ZW9
